negative regulation of endocytosis
Rattus norvegicus, Gene Ontology annotations

Any process that stops, prevents, or reduces the frequency, rate or extent of endocytosis.

Identifier: GO:0045806
Synonyms: down regulation of endocytosis; down-regulation of endocytosis; downregulation of endocytosis
Parent terms: is a regulation of endocytosis; is a negative regulation of transport; is a negative regulation of cellular component organization
Regulates: negatively regulates endocytosis
Child terms with annotated genes: negative regulation of receptor-mediated endocytosis (35); negative regulation of pinocytosis (6); negative regulation of phagocytosis (28); negative regulation of synaptic vesicle endocytosis (1); negative regulation of caveolin-mediated endocytosis (2)
Aspect: biological process
Evidence codes: IBA biological aspect of ancestor; IDA direct assay; IEA electronic annotation; IMP mutant phenotype; ISO sequence orthology; ISS sequence or structural similarity

Genes annotated directly (15):
- Abca7 (ATP binding cassette subfamily A member 7): involved in, ISS; ISO
- Ank3 (ankyrin 3): involved in, IMP PMID:31474508
- Epha3 (Eph receptor A3): involved in, ISO
- Lgals3 (galectin 3): involved in, IBA; ISO
- Lrsam1 (leucine rich repeat and sterile alpha motif containing 1): involved in, IEA; ISO
- Mctp1 (multiple C2 and transmembrane domain containing 1): involved in, IDA PMID:26195140
- Mtmr2 (myotubularin related protein 2): involved in, IMP PMID:20410104
- Noc4l (nucleolar complex associated 4 homolog): involved in, ISS; IEA; ISO
- Pacsin1 (protein kinase C and casein kinase substrate in neurons 1): acts upstream of or within, ISO
- Pacsin2 (protein kinase C and casein kinase substrate in neurons 2): acts upstream of or within, ISO
- Pacsin3 (protein kinase C and casein kinase substrate in neurons 3): acts upstream of or within, ISO | involved in, ISO
- Rubcn (rubicon autophagy regulator): involved in, IBA; ISO
- Scamp5 (secretory carrier membrane protein 5): involved in, ISO
- Snx33 (sorting nexin 33): involved in, IEA; ISO
- Syt11 (synaptotagmin 11): involved in, IDA PMID:29311685; ISO

Further genes annotated to more specific terms (65):
Sirpa Siglece Mir181b1 Lrrtm2 Plscr1 Mir181b2 Fcgr2b Cnn2 Mir199a2 Nr1h3 Snx3 Prtn3 Ubqln2 Apoc3 Atxn2 Lrrtm1 Sh3gl3 Picalm Nr1h2 Mir205 Ankrd13b Tsc2 Dysf Rin3 Prom2
Anxa2 Fmr1 Hmgb1 Mir17 Stx1b Lrpap1 Atg3 Neu3 Appl1 Sftpd Pten Pcsk9 Tlr2 Atg5 Mir106a Csk Apoc2 Apoc1 Adipoq B2m Ankrd13d Tgfb1 Wdr54 Sdcbp Atg7
Mir185 Cav1 Unc119 Cd300lf Rack1 Dlg4 Cd47 Necab2 Abca2 Ankrd13a Siglec1 Mir27b Cd300a Pip4p2 Rabgef1
